Organism: Homo sapiens
Source: Orphanet rare diseases and associated genes

Associated genes (30):
- FOXRED1 (FAD dependent oxidoreductase domain containing 1): disease-causing germline mutation(s), PMID:20858599
- MT-ND1 (mitochondrially encoded NADH dehydrogenase 1): disease-causing germline mutation(s), PMID:10775530 PMID:16492986
- MT-ND2 (mitochondrially encoded NADH dehydrogenase 2): disease-causing germline mutation(s), PMID:12192017 PMID:15781840
- MT-ND3 (mitochondrially encoded NADH dehydrogenase 3): disease-causing germline mutation(s), PMID:14705112
- NDUFA1 (NADH:ubiquinone oxidoreductase subunit A1): disease-causing germline mutation(s), PMID:17262856 PMID:19185523 PMID:21596602
- NDUFA11 (NADH:ubiquinone oxidoreductase subunit A11): disease-causing germline mutation(s), PMID:18306244 PMID:22644603
- NDUFA6 (NADH:ubiquinone oxidoreductase subunit A6): disease-causing germline mutation(s), PMID:30245030
- NDUFA9 (NADH:ubiquinone oxidoreductase subunit A9): disease-causing germline mutation(s), PMID:41069424
- NDUFAF1 (NADH:ubiquinone oxidoreductase complex assembly factor 1): disease-causing germline mutation(s), PMID:17557076
- NDUFAF2 (NADH:ubiquinone oxidoreductase complex assembly factor 2): disease-causing germline mutation(s), PMID:16200211
- NDUFAF3 (NADH:ubiquinone oxidoreductase complex assembly factor 3): disease-causing germline mutation(s), PMID:19463981 PMID:22644603
- NDUFAF4 (NADH:ubiquinone oxidoreductase complex assembly factor 4): disease-causing germline mutation(s), PMID:18179882 PMID:22644603
- NDUFAF5 (NADH:ubiquinone oxidoreductase complex assembly factor 5): disease-causing germline mutation(s), PMID:18940309 PMID:22644603
- NDUFAF8 (NADH:ubiquinone oxidoreductase complex assembly factor 8): disease-causing germline mutation(s), PMID:31866046
- NDUFB10 (NADH:ubiquinone oxidoreductase subunit B10): disease-causing germline mutation(s), PMID:28040730
- NDUFB11 (NADH:ubiquinone oxidoreductase subunit B11): candidate gene tested, (not yet assessed) PMID:26741492
- NDUFB3 (NADH:ubiquinone oxidoreductase subunit B3): disease-causing germline mutation(s), PMID:22277967 PMID:22499348
- NDUFB9 (NADH:ubiquinone oxidoreductase subunit B9): disease-causing germline mutation(s), PMID:22200994
- NDUFS1 (NADH:ubiquinone oxidoreductase core subunit S1): disease-causing germline mutation(s), PMID:20382551 PMID:22644603
- NDUFS2 (NADH:ubiquinone oxidoreductase core subunit S2): disease-causing germline mutation(s), PMID:15576045 PMID:22644603
- NDUFS3 (NADH:ubiquinone oxidoreductase core subunit S3): disease-causing germline mutation(s), PMID:22499348
- NDUFS4 (NADH:ubiquinone oxidoreductase subunit S4): disease-causing germline mutation(s), PMID:9463323 PMID:22644603
- NDUFS6 (NADH:ubiquinone oxidoreductase subunit S6): disease-causing germline mutation(s), PMID:15372108 PMID:19259137 PMID:22644603
- NDUFS7 (NADH:ubiquinone oxidoreductase core subunit S7): disease-causing germline mutation(s), PMID:22644603
- NDUFS8 (NADH:ubiquinone oxidoreductase core subunit S8): disease-causing germline mutation(s), PMID:22499348 PMID:22644603
- NDUFV1 (NADH:ubiquinone oxidoreductase core subunit V1): disease-causing germline mutation(s), PMID:22644603
- NDUFV2 (NADH:ubiquinone oxidoreductase core subunit V2): disease-causing germline mutation(s), PMID:12754703 PMID:22644603 PMID:26008862
- NUBPL (NUBP iron-sulfur cluster assembly factor, mitochondrial): disease-causing germline mutation(s), PMID:20818383 PMID:22644603 PMID:23553477
- TIMMDC1 (translocase of inner mitochondrial membrane domain containing 1): disease-causing germline mutation(s) (loss of function), PMID:28604674
- TMEM126B (transmembrane protein 126B): disease-causing germline mutation(s) (loss of function), PMID:27374773 PMID:27374774

Disease: Isolated complex I deficiency
Isolated complex I deficiency is a rare inborn error of metabolism due to mutations in nuclear or mitochondrial genes encoding subunits or assembly factors of the human mitochondrial complex I (NADH: ubiquinone oxidoreductase) and is characterized by a wide range of manifestations including marked and often fatal lactic acidosis, cardiomyopathy, leukoencephalopathy, pure myopathy and hepatopathy with tubulopathy. Among the numerous clinical phenotypes observed are Leigh syndrome, Leber hereditary optic neuropathy and MELAS syndrome.
Identifier: ORPHA:2609
Parent terms: is a Isolated oxidative phosphorylation complex disorder; is a Neurometabolic disease; is a Mitochondrial myopathy; is a Mitochondrial disease with epilepsy; is a Rare syndromic intellectual disability without multiple congenital anomalies/dysmorphic syndrome
